GO term: regulation of establishment or maintenance of cell polarity
Species: Nakaseomyces glabratus CBS 138
Database: Gene Ontology annotations
Description: Any process that modulates the frequency, rate or extent of the specification, formation or maintenance of anisotropic intracellular organization or cell growth patterns.
Identifier: GO:0032878
Parent terms: is a regulation of cellular process
Regulates: regulates establishment or maintenance of cell polarity
Child terms with annotated genes: regulation of establishment or maintenance of bipolar cell polarity (7); regulation of establishment of cell polarity (2); regulation of establishment or maintenance of cell polarity regulating cell shape (8)
Aspect: biological process
Evidence codes: IEA electronic annotation

Genes annotated directly: acts upstream of or within, IEA (5):
CAGL0F05269g, CAGL0H06259g, CAGL0M05357g, PHM4, YAK1

Further genes annotated to more specific terms (10):
CAGL0M09361g CAGL0K10318g CAGL0K12606g CKA2 CBK1 RHO1 CAGL0H07535g CAGL0C00517g CAGL0G08822g CAGL0M10153g
